Hirschsprung disease, susceptibility to, 3
Homo sapiens, GenCC gene-disease validity submissions

Identifier: MONDO:0013383

Genes (1):
- GDNF (glial cell derived neurotrophic factor): limited (autosomal dominant, PanelApp Australia) PMID:8896568 PMID:8968758
